Fam208a
Mus musculus, miEAA, miRTarBase mature

microRNAs (18):
- mmu-miR-10a-5p
- mmu-miR-10b-5p
- mmu-miR-1192
- mmu-miR-1195
- mmu-miR-1199-5p
- mmu-miR-290a-5p
- mmu-miR-292a-5p
- mmu-miR-3089-5p
- mmu-miR-339-5p
- mmu-miR-344-3p
- mmu-miR-344c-3p
- mmu-miR-363-5p
- mmu-miR-495-3p
- mmu-miR-546
- mmu-miR-665-3p
- mmu-miR-706
- mmu-miR-804
- mmu-miR-876-5p
